Organism: Homo sapiens
Source: Harmonizome
Disease- or phenotype-causing gene mutations for heritable human diseases or phenotypes curated from biomedical publications

## {asperger syndrome susceptibility, x-linked 1}
Genes: NLGN3

## episodic ataxia, type 7
Episodic ataxia type 7 (EA7) is an exceedingly rare form of Hereditary episodic ataxia (see this term) characterized by ataxia with weakness, vertigo, and dysarthria without interictal findings. (Orphanet Rare Disease Ontology, Orphanet_209970)
Genes: EA7

## megalencephalic leukoencephalopathy with subcortical cysts 2b, remitting, with or without mental retardation
Genes: HEPACAM

## chondrocalcinosis with early-onset osteoarthritis
Genes: CCAL1

## congenital disorder of glycosylation, type iig
Congenital disorder of glycosylation type IIg (CDG-IIg) is an extremely rare form of CDG syndrome (see this term) characterized clinically in the few cases reported to date by variable signs including microcephaly, growth retardation, psychomotor retardation, and variable facial dysmorphism. (Orphanet Rare Disease Ontology, Orphanet_263508)
Genes: COG1

## autoimmune lymphoproliferative syndrome, type iii
Genes: PRKCD

## epidermolysis bullosa, junctional, with pyloric stenosis
Genes: ITGA6

## dyserythropoietic anemia, congenital, type ii
Genes: SEC23B

## mental retardation, x-linked 42
Genes: MRX42

## [angiotensin i-converting enzyme, benign serum increase]
Genes: ACE

## apolipoprotein c-iii deficiency
Genes: APOC3

## epidermal nevus, somatic
Genes: NRAS

## emery-dreifuss muscular dystrophy 1, x-linked
Genes: EMD

## spondyloepimetaphyseal dysplasia, missouri type
A spondyloepimetaphyseal dysplasia that has_material_basis_in mutations in the MMP13 gene which results_in a pear-shaped vertebrae, abnormal metaphyseal changes, and genu varum deformities. (Human Disease Ontology, DOID_0080030)
Genes: MMP13

## dyskeratosis congenita, autosomal dominant 4
Genes: RTEL1

## rhabdomyosarcoma, alveolar
Genes: FOXO1

## osteopetrosis, autosomal recessive 4
Genes: CLCN7

## amyotrophic lateral sclerosis 15, with or without frontotemporal dementia
A type of ALS caused_by mutation located_in UBQLN 2 gene located_in X chromosome. (Human Disease Ontology, DOID_0060206)
Genes: UBQLN2

## acid-labile subunit, deficiency of
Genes: IGFALS

## {osteoarthritis susceptibility 4}
Genes: OS4

## amyotrophic lateral sclerosis 6, autosomal recessive, with or without frontotemporal dementia
Genes: FUS

## cataract 19
Genes: LIM2

## microtia with nasolacrimal duct imperforation and eye coloboma
Genes: MNDEC

## epidermolysis bullosa dystrophica, ar
Genes: COL7A1

## usher syndrome, type 1f
Genes: PCDH15

## hypertension, early-onset, autosomal dominant, with exacerbation in pregnancy
Genes: NR3C2

## herpes simplex encephalitis, susceptibility to, 1
Genes: UNC93B1

## smith-mccort dysplasia
An osteochondrodysplasia characterized by short limbs and a short trunk with a barrel-shaped chest and caused_by homozygous or compound heterozygous mutation in the DYM gene on chromosome 18q. (Human Disease Ontology, DOID_0060247)
Genes: DYM

## split-hand/foot malformation 3, gene duplication syndrome
Genes: SHFM3

## {menopause, natural, age at, qtl2}
Genes: MENOQ2


Collection: OMIM Gene-Disease Associations
